# negative regulation of leukocyte proliferation

Organism: Homo sapiens
Source: Harmonizome dataset GO Biological Process Annotations 2025
Set type: biological process
Association: gene-biological process associations from curated gene annotations
Measurement: association by literature curation

Any process that stops, prevents, or reduces the frequency, rate or extent of leukocyte proliferation. (Gene Ontology, GO_0070664)

Genes (9):
IL33, CSRP1, LILRB1, GSTP1, TNFAIP3, LYN, GREM1, PHF7, ENPP3

Link: http://amigo.geneontology.org/amigo/term/GO:0070664
